# OTU1

Organism: Saccharomyces cerevisiae
Source: YeastEnrichr library PPI Hubs BioGRID 2018
Set type: interaction partners of the named gene

Genes (67):
- FAS1 (tetrafunctional fatty acid synthase subunit FAS1)
- HHF1 (histone H4)
- SAM1 (methionine adenosyltransferase SAM1)
- BMH2 (14-3-3 family protein BMH2)
- PET9 (ADP/ATP carrier protein PET9)
- COF1 (cofilin)
- RPS0A (40S ribosomal protein uS2 RPS0A)
- SSB2 (Hsp70 family ATPase SSB2)
- PDR5 (ATP-binding cassette multidrug transporter PDR5)
- RPL40A (ubiquitin-60S ribosomal protein eL40 RPL40A fusion protein)
- SPT23 (Spt23p)
- RPL16A (60S ribosomal protein uL13 RPL16A)
- NOP1 (rRNA methyltransferase NOP1)
- UFD2 (ubiquitin-ubiquitin ligase UFD2)
- YEF3 (translation elongation factor EF-3)
- SSA1 (Hsp70 family ATPase SSA1)
- RPL15A (60S ribosomal protein eL15 RPL15A)
- RPL33A (60S ribosomal protein eL33 RPL33A)
- SSB1 (Hsp70 family ATPase SSB1)
- SSA2 (Hsp70 family chaperone SSA2)
- RPL13A (60S ribosomal protein eL13 RPL13A)
- PDS1 (securin)
- LOC576779
- RPL1B (60S ribosomal protein uL1 RPL1B)
- PFK1 (6-phosphofructokinase subunit alpha)
- DED81 (asparagine--tRNA ligase DED81)
- RPL31A (60S ribosomal protein eL31 RPL31A)
- RPS4A (40S ribosomal protein eS4 RPS4A)
- NOP56 (snoRNP complex protein NOP56)
- EFT1 (elongation factor 2)
- VCP
- RPS31 (ubiquitin-40S ribosomal protein eS31 RPS31 fusion protein)
- TSA2 (thioredoxin peroxidase TSA2)
- ILV5 (ketol-acid reductoisomerase)
- SAH1 (adenosylhomocysteinase)
- CDC48 (AAA family ATPase CDC48)
- OTU1 (ubiquitin-specific protease OTU1)
- UBI4 (ubiquitin)
- RPS8A (40S ribosomal protein eS8 RPS8A)
- POR1 (porin POR1)
- HRD1 (E3 ubiquitin-protein ligase HRD1)
- LYS21 (homocitrate synthase LYS21)
- RPL26A (60S ribosomal protein uL24 RPL26A)
- RPS11B (40S ribosomal protein uS17 RPS11B)
- DOA1 (Doa1p)
- SHP1 (protein phosphatase regulator SHP1)
- TKL1 (transketolase TKL1)
- SES1 (serine--tRNA ligase SES1)
- RPS15 (40S ribosomal protein uS19 RPS15)
- UFD1 (polyubiquitin-binding protein UFD1)
- MIR1 (Mir1p)
- PUF3 (mRNA-binding protein PUF3)
- RPL33B (60S ribosomal protein eL33 RPL33B)
- NAB2 (mRNA-binding protein NAB2)
- TMA19 (Tma19p)
- HOM6 (homoserine dehydrogenase)
- PDB1 (pyruvate dehydrogenase (acetyl-transferring) subunit E1 beta)
- NPL4 (nuclear protein localization protein 4)
- RPS2 (40S ribosomal protein uS5 RPS2)
- RPS9B (40S ribosomal protein uS4 RPS9B)
- TSA1 (thioredoxin peroxidase TSA1)
- RPL16B (60S ribosomal protein uL13 RPL16B)
- RPL3 (60S ribosomal protein uL3 RPL3)
- HSC82 (Hsp90 family chaperone HSC82)
- RPL17B (60S ribosomal protein uL22 RPL17B)
- SEC53 (phosphomannomutase SEC53)
- GDH1 (glutamate dehydrogenase (NADP(+)) GDH1)
